# abnormal response to novel object

Organism: Rattus norvegicus
Source: Rat Genome Database, Mammalian Phenotype annotations

altered behavioral reaction associated with exposing an animal to a novel object

Genes whose perturbation gives this phenotype (1):
- Gad1 (glutamate decarboxylase 1): PMID:33293518

Identifier: MP:0003461
Parent terms: is a abnormal response to novelty
